Organism: Homo sapiens
Source: Gene Ontology annotations
Aspect: biological process
Evidence codes: IEP expression pattern

Genes annotated directly (1):
- PKD1 (polycystin 1, transient receptor potential channel interacting): involved in, IEP PMID:11891195

GO term: metanephric distal tubule morphogenesis
The process in which the anatomical structures of a metanephric distal tubule are generated and organized. The metanephric distal tubule is a metanephric nephron tubule that begins at the macula densa and extends to the metanephric connecting tubule.
Identifier: GO:0072287
Parent terms: is a distal tubule morphogenesis; is a metanephric nephron tubule morphogenesis; part of metanephric distal tubule development
